Organism: Mus musculus
Source: MSigDB 2026.2.Mm, Mammalian Phenotype Ontology

Members (33):
- Acsm3 (acyl-CoA synthetase medium-chain family member 3)
- Adamts3 (ADAM metallopeptidase with thrombospondin type 1 motif 3)
- Asah1 (N-acylsphingosine amidohydrolase 1)
- Atp7b (ATPase, copper transporting, beta polypeptide)
- Ces1g (carboxylesterase 1G)
- Dph1 (diphthamide biosynthesis 1)
- Efemp1 (epidermal growth factor-containing fibulin-like extracellular matrix protein 1)
- Ercc1 (excision repair cross-complementing rodent repair deficiency, complementation group 1)
- Fbxl4 (F-box and leucine-rich repeat protein 4)
- Gimap5 (GTPase, IMAP family member 5)
- Gnmt (glycine N-methyltransferase)
- Ikbkb (inhibitor of kappaB kinase beta)
- Il6 (interleukin 6)
- Lrp1 (low density lipoprotein receptor-related protein 1)
- Nadk2 (NAD kinase 2, mitochondrial)
- Nr1h3 (nuclear receptor subfamily 1, group H, member 3)
- Nr1h4 (nuclear receptor subfamily 1, group H, member 4)
- Ntmt1 (N-terminal Xaa-Pro-Lys N-methyltransferase 1)
- Pex7 (peroxisomal biogenesis factor 7)
- Phyh (phytanoyl-CoA hydroxylase)
- Proc (protein C)
- Rb1cc1 (RB1-inducible coiled-coil 1)
- Rela (Rela proto-oncogene, NFKB subunit)
- Rigi (RNA sensor RIG-I)
- Serpinc1 (serine (or cysteine) peptidase inhibitor, clade C (antithrombin), member 1)
- Slc30a10 (solute carrier family 30, member 10)
- Socs1 (suppressor of cytokine signaling 1)
- Spta1 (spectrin alpha, erythrocytic 1)
- Srsf10 (serine and arginine-rich splicing factor 10)
- Tbk1 (TANK-binding kinase 1)
- Tiparp (TCDD-inducible poly(ADP-ribose) polymerase)
- Txnip (thioredoxin interacting protein)
- Wwox (WW domain-containing oxidoreductase)

Gene set: MP_LIVER_DEGENERATION
deterioration of the liver due to injury or disease, often accompanied by loss of function
Exact source: MP:0003103
